Organism: Gallus gallus
Source: Gene Ontology annotations
Aspect: molecular function
Evidence codes: IEA electronic annotation

Genes annotated directly (1):
- SLC30A10 (solute carrier family 30 member 10): enables, IEA

GO term: calcium:manganese antiporter activity
Catalysis of the reaction: Ca2+(in) + Mn2+(out) = Ca2+(out) + Mn2+(in).
Identifier: GO:0140983
Synonyms: manganese:calcium antiporter activity
Parent terms: is a manganese ion transmembrane transporter activity; is a calcium:monoatomic cation antiporter activity
